# positive regulation of regulated secretory pathway

Organism: Sus scrofa
Source: Gene Ontology annotations
Aspect: biological process
Evidence codes: IEA electronic annotation

Any process that activates or increases the frequency, rate or extent of regulated secretory pathway.

Genes annotated directly: involved in, IEA (5):
- RAB15 (RAB15, member RAS oncogene family)
- RAB27A (RAB27A, member RAS oncogene family)
- RAB3A (RAB3A, member RAS oncogene family)
- RAB3D (RAB3D, member RAS oncogene family)
- UNC13D (unc-13 homolog D)

Further genes annotated to more specific terms (25):
- AP1G1 (adaptor related protein complex 1 subunit gamma 1)
- CACNA1C (calcium voltage-gated channel subunit alpha1 C)
- CACNA1F (calcium voltage-gated channel subunit alpha1 F)
- CACNA1G (calcium voltage-gated channel subunit alpha1 G)
- CACNA1I (calcium voltage-gated channel subunit alpha1 I)
- CD177 (CD177 molecule)
- DOC2A (double C2 domain alpha)
- DOC2B (double C2 domain beta)
- DOC2G (double C2 domain gamma)
- F2RL1 (F2R like trypsin receptor 1)
- FGR (FGR proto-oncogene, Src family tyrosine kinase)
- HYAL3 (hyaluronidase 3)
- ITGB2 (integrin subunit beta 2)
- KCNB1 (potassium voltage-gated channel subfamily B member 1)
- LAMP1 (lysosomal associated membrane protein 1)
- NLGN1 (neuroligin 1)
- PLA2G3 (phospholipase A2 group III)
- RPH3A (rabphilin 3A)
- SNX4 (sorting nexin 4)
- SPHK2 (sphingosine kinase 2)
- STX4 (syntaxin 4)
- SYT1 (synaptotagmin 1)
- VAMP7 (vesicle associated membrane protein 7)
- VAMP8 (vesicle associated membrane protein 8)
- ZP3 (zona pellucida glycoprotein 3)

Identifier: GO:1903307
Synonyms: up regulation of regulated secretory pathway; up-regulation of regulated secretory pathway; upregulation of regulated secretory pathway
Parent terms: is a positive regulation of exocytosis; is a regulation of regulated secretory pathway
Regulates: positively regulates regulated exocytosis
Child terms with annotated genes: positive regulation of leukocyte degranulation (12); positive regulation of calcium ion-dependent exocytosis (12); positive regulation of synaptic vesicle exocytosis (2)
